Gene list: Choreoathetosis
Species: Homo sapiens
Database: Enrichr library GeDiPNet 2023
Set type: genes associated with a disease
Resource: http://gedipnet.bicnirrh.res.in/

Genes (84):
- AP1S2 (adaptor related protein complex 1 subunit sigma 2)
- STXBP1 (syntaxin binding protein 1)
- MMUT (methylmalonyl-CoA mutase)
- SYT1 (synaptotagmin 1)
- GUF1 (GTP binding elongation factor GUF1)
- GNAO1 (G protein subunit alpha o1)
- APTX (aprataxin)
- SIK1 (salt inducible kinase 1)
- CASK (calcium/calmodulin dependent serine protein kinase)
- HSD17B10 (hydroxysteroid 17-beta dehydrogenase 10)
- CACNA1C (calcium voltage-gated channel subunit alpha1 C)
- NDUFA9 (NADH:ubiquinone oxidoreductase subunit A9)
- CDKL5 (cyclin dependent kinase like 5)
- NKX2-1 (NK2 homeobox 1)
- MICOS13 (mitochondrial contact site and cristae organizing system subunit 13)
- ELP2 (elongator acetyltransferase complex subunit 2)
- SUOX (sulfite oxidase)
- NUP62 (nucleoporin 62)
- SETX (senataxin)
- IREB2 (iron responsive element binding protein 2)
- PIGQ (phosphatidylinositol glycan anchor biosynthesis class Q)
- ATN1 (atrophin 1)
- FRRS1L (ferric chelate reductase 1 like)
- MECP2 (methyl-CpG binding protein 2)
- NEUROD2 (neuronal differentiation 2)
- TRIM8 (tripartite motif containing 8)
- NDUFA13 (NADH:ubiquinone oxidoreductase subunit A13)
- GCH1 (GTP cyclohydrolase 1)
- ERCC2 (ERCC excision repair 2, TFIIH core complex helicase subunit)
- PIGN (phosphatidylinositol glycan anchor biosynthesis class N)
- QDPR (quinoid dihydropteridine reductase)
- GTPBP2 (GTP binding protein 2)
- GJC2 (gap junction protein gamma 2)
- ARX (aristaless related homeobox)
- PDHA1 (pyruvate dehydrogenase E1 subunit alpha 1)
- IRF2BPL (interferon regulatory factor 2 binding protein like)
- NADK2 (NAD kinase 2, mitochondrial)
- SLC2A1 (solute carrier family 2 member 1)
- PNPT1 (polyribonucleotide nucleotidyltransferase 1)
- XPA (XPA, DNA damage recognition and repair factor)
- ATP1A2 (ATPase Na+/K+ transporting subunit alpha 2)
- PLP1 (proteolipid protein 1)
- ST3GAL5 (ST3 beta-galactoside alpha-2,3-sialyltransferase 5)
- NDUFAF5 (NADH:ubiquinone oxidoreductase complex assembly factor 5)
- ATM (ATM serine/threonine kinase)
- DDC (dopa decarboxylase)
- HSPD1 (heat shock protein family D (Hsp60) member 1)
- PTS (6-pyruvoyltetrahydropterin synthase)
- KCNQ2 (potassium voltage-gated channel subfamily Q member 2)
- FTL (ferritin light chain)
- KCNA1 (potassium voltage-gated channel subfamily A member 1)
- SPR (sepiapterin reductase)
- KMT2B (lysine methyltransferase 2B)
- HPRT1 (hypoxanthine phosphoribosyltransferase 1)
- SLC25A42 (solute carrier family 25 member 42)
- DCAF17 (DDB1 and CUL4 associated factor 17)
- MT-ATP6 (mitochondrially encoded ATP synthase 6)
- POLG (DNA polymerase gamma, catalytic subunit)
- PNKD (PNKD metallo-beta-lactamase domain containing)
- OPA3 (outer mitochondrial membrane lipid metabolism regulator OPA3)
- CACNA1B (calcium voltage-gated channel subunit alpha1 B)
- SLC25A22 (solute carrier family 25 member 22)
- PNKP (polynucleotide kinase 3'-phosphatase)
- SLC30A9 (solute carrier family 30 member 9)
- DLAT (dihydrolipoamide S-acetyltransferase)
- KCNQ3 (potassium voltage-gated channel subfamily Q member 3)
- PANK2 (pantothenate kinase 2)
- ERCC6 (ERCC excision repair 6, chromatin remodeling factor)
- CLPB (ClpB family mitochondrial disaggregase)
- GCDH (glutaryl-CoA dehydrogenase)
- TUBB4A (tubulin beta 4A class IVa)
- PIK3R5 (phosphoinositide-3-kinase regulatory subunit 5)
- PRRT2 (proline rich transmembrane protein 2)
- PIGP (phosphatidylinositol glycan anchor biosynthesis class P)
- ADAR (adenosine deaminase RNA specific)
- SCN8A (sodium voltage-gated channel alpha subunit 8)
- SCN2A (sodium voltage-gated channel alpha subunit 2)
- MIPEP (mitochondrial intermediate peptidase)
- NDUFA1 (NADH:ubiquinone oxidoreductase subunit A1)
- ATP1A3 (ATPase Na+/K+ transporting subunit alpha 3)
- MRPS34 (mitochondrial ribosomal protein S34)
- GNAS (GNAS complex locus)
- PURA (purine rich element binding protein A)
- XPR1 (xenotropic and polytropic retrovirus receptor 1)
